PMC5728719-elife-28415-fig2-data1.xlsx-15 Leader V 15 Trailer DE up-Name
Homo sapiens, Enrichr library Rummagene signatures

Study: PMC5728719
Set type: gene sets mined from supplementary tables of open-access papers
Resource: https://rummagene.com/

Labelled up (111):
- LY86 (lymphocyte antigen 86)
- TG (thyroglobulin)
- AGR2 (anterior gradient 2, protein disulphide isomerase family member)
- LRFN2 (leucine rich repeat and fibronectin type III domain containing 2)
- ADORA2A (adenosine A2a receptor)
- NR3C1 (nuclear receptor subfamily 3 group C member 1)
- NFIB (nuclear factor I B)
- RBM44 (RNA binding motif protein 44)
- NKX2-8 (NK2 homeobox 8)
- CFAP77 (cilia and flagella associated protein 77)
- CD93 (CD93 molecule)
- ERICH3 (glutamate rich 3)
- CHAT (choline O-acetyltransferase)
- CDH13 (cadherin 13)
- PDGFRB (platelet derived growth factor receptor beta)
- CEBPB (CCAAT enhancer binding protein beta)
- EGR1 (early growth response 1)
- UPB1 (beta-ureidopropionase 1)
- B3GNT4 (UDP-GlcNAc:betaGal beta-1,3-N-acetylglucosaminyltransferase 4)
- SYNDIG1 (synapse differentiation inducing 1)
- GRIN2A (glutamate ionotropic receptor NMDA type subunit 2A)
- HOXA3 (homeobox A3)
- AK9 (adenylate kinase 9)
- FBLN5 (fibulin 5)
- SHH (sonic hedgehog signaling molecule)
- DAW1 (dynein assembly factor with WD repeats 1)
- KRT78 (keratin 78)
- MARVELD3 (MARVEL domain containing 3)
- RCSD1 (RCSD domain containing 1)
- PERM1 (PPARGC1 and ESRR induced regulator, muscle 1)
- GRM3 (glutamate metabotropic receptor 3)
- IL1RAPL2 (interleukin 1 receptor accessory protein like 2)
- MYL1 (myosin light chain 1)
- VIT (vitrin)
- GSC (goosecoid homeobox)
- CIDEA (cell death inducing DFFA like effector a)
- SLC1A6 (solute carrier family 1 member 6)
- TAGLN (transgelin)
- DIPK2B (divergent protein kinase domain 2B)
- PIK3R6 (phosphoinositide-3-kinase regulatory subunit 6)
- SLC22A16 (solute carrier family 22 member 16)
- KIAA0040 (KIAA0040)
- PLEKHN1 (pleckstrin homology domain containing N1)
- STEAP3 (STEAP3 metalloreductase)
- ZPLD1 (zona pellucida like domain containing 1)
- GATA6 (GATA binding protein 6)
- RIPPLY3 (ripply transcriptional repressor 3)
- KCNIP1 (potassium voltage-gated channel interacting protein 1)
- TRMT9B (tRNA methyltransferase 9B (putative))
- DRD5 (dopamine receptor D5)
- SLC6A7 (solute carrier family 6 member 7)
- CCDC198 (coiled-coil domain containing 198)
- CFAP73 (cilia and flagella associated protein 73)
- EN1 (engrailed homeobox 1)
- DOCK3 (dedicator of cytokinesis 3)
- MMP9 (matrix metallopeptidase 9)
- TMEM196 (transmembrane protein 196)
- PLEK2 (pleckstrin 2)
- ADCY1 (adenylate cyclase 1)
- CHRDL1 (chordin like 1)
- TGM2 (transglutaminase 2)
- CTNNA3 (catenin alpha 3)
- NKX2-6 (NK2 homeobox 6)
- BLK (BLK proto-oncogene, Src family tyrosine kinase)
- RHOV (ras homolog family member V)
- MMRN1 (multimerin 1)
- PPTC7 (protein phosphatase targeting COQ7)
- MYH7 (myosin heavy chain 7)
- VGLL2 (vestigial like family member 2)
- COLEC11 (collectin subfamily member 11)
- CX3CL1 (C-X3-C motif chemokine ligand 1)
- ADAMTSL3 (ADAMTS like 3)
- LOXL4 (lysyl oxidase like 4)
- RFX4 (regulatory factor X4)
- GHRH (growth hormone releasing hormone)
- PDLIM1 (PDZ and LIM domain 1)
- ACSBG2 (acyl-CoA synthetase bubblegum family member 2)
- IL18 (interleukin 18)
- GRP (gastrin releasing peptide)
- EDN1 (endothelin 1)
- ABCA1 (ATP binding cassette subfamily A member 1)
- GATA5 (GATA binding protein 5)
- ADAP2 (ArfGAP with dual PH domains 2)
- ANKFN1 (ankyrin repeat and fibronectin type III domain containing 1)
- ESYT3 (extended synaptotagmin 3)
- FGF8 (fibroblast growth factor 8)
- GABRA4 (gamma-aminobutyric acid type A receptor subunit alpha4)
- RAD9B (RAD9 checkpoint clamp component B)
- TP63 (tumor protein p63)
- TUBB6 (tubulin beta 6 class V)
- KCNF1 (potassium voltage-gated channel modifier subfamily F member 1)
- FBXW4 (F-box and WD repeat domain containing 4)
- MYO5C (myosin VC)
- MKX (mohawk homeobox)
- PAX1 (paired box 1)
- OR11A1 (olfactory receptor family 11 subfamily A member 1)
- ADRA1B (adrenoceptor alpha 1B)
- PNMT (phenylethanolamine N-methyltransferase)
- MASP2 (MBL associated serine protease 2)
- PDLIM3 (PDZ and LIM domain 3)
- NKX2-5 (NK2 homeobox 5)
- CLBA1 (clathrin binding box of aftiphilin containing 1)
- IRF1 (interferon regulatory factor 1)
- KRT5 (keratin 5)
- TPBGL (trophoblast glycoprotein like)
- DOK2 (docking protein 2)
- C1QTNF12 (C1q and TNF related 12)
- LUZP2 (leucine zipper protein 2)
- XK (X-linked Kx blood group antigen, Kell and VPS13A binding protein)
- LRTM1 (leucine rich repeat transmembrane protein 1)
- ACSBG1 (acyl-CoA synthetase bubblegum family member 1)
